Chondroblastoma
Homo sapiens, DisGeNET, all sources

UMLS: C0008441
Class: Neoplastic Process

Score 0.3 or more (1):
- H3-3B (H3.3 histone B)

Score below 0.1, mostly text-mined (21):
- H3-3A (H3.3 histone A)
- SOX9 (SRY-box transcription factor 9)
- ACAN (aggrecan)
- BMP2 (bone morphogenetic protein 2)
- EXT1 (exostosin glycosyltransferase 1)
- FGFR1 (fibroblast growth factor receptor 1)
- IDH2 (isocitrate dehydrogenase (NADP(+)) 2)
- PTGS2 (prostaglandin-endoperoxide synthase 2)
- RPE65 (retinoid isomerohydrolase RPE65)
- S100A1 (S100 calcium binding protein A1)
- S100B (S100 calcium binding protein B)
- SMARCB1 (SWI/SNF related BAF chromatin remodeling complex subunit B1)
- TP53 (tumor protein p53)
- UVRAG (UV radiation resistance associated)
- NSD2 (nuclear receptor binding SET domain protein 2)
- TP63 (tumor protein p63)
- PDPN (podoplanin)
- CKAP4 (cytoskeleton associated protein 4)
- SATB2 (SATB homeobox 2)
- SETD2 (SET domain containing 2, histone lysine methyltransferase)
- BCOR (BCL6 corepressor)
